Organism: Homo sapiens
Source: Enrichr library Rummagene kinases
Set type: gene sets mined from supplementary tables of open-access papers
Resource: https://rummagene.com/

Genes (11):
BRCA1 EEF1E1 MCPH1 NHSL1 PPP1R3C RNF212 SH3PXD2A TRAPPC9 TRIM27 TULP1 ZC3H13

Gene set: PMC6307807-JCMM-23-670-s002.xlsx-A - 5mC Change GCC-CpG Illumina Symbol GUCY2C
Study: PMC6307807
